Set: parturition
Species: Homo sapiens
Database: Harmonizome dataset GeneRIF Biological Term Annotations
Description: The reproductive process in which the parent is separated from its offspring either by giving birth to live young or by laying eggs. (Gene Ontology, GO_0007567)
Set type: biological term
Association: gene-biological term associations from literature-supported statements describing functions of genes
Measurement: association by literature curation

Genes (35):
- ADIPOQ (adiponectin, C1Q and collagen domain containing)
- BSG (basigin (Ok blood group))
- CXCL13 (C-X-C motif chemokine ligand 13)
- CXCL8 (C-X-C motif chemokine ligand 8)
- CYP19A1 (cytochrome P450 family 19 subfamily A member 1)
- DCN (decorin)
- ECE1 (endothelin converting enzyme 1)
- EDN1 (endothelin 1)
- ENPP2 (ectonucleotide pyrophosphatase/phosphodiesterase 2)
- GHRL (ghrelin and obestatin prepropeptide)
- GNAS (GNAS complex locus)
- IL1B (interleukin 1 beta)
- IL6 (interleukin 6)
- MICA (MHC class I polypeptide-related sequence A)
- MICB (MHC class I polypeptide-related sequence B)
- MME (membrane metalloendopeptidase)
- MTNR1A (melatonin receptor 1A)
- MTNR1B (melatonin receptor 1B)
- OXT (oxytocin/neurophysin I prepropeptide)
- OXTR (oxytocin receptor)
- PGR (progesterone receptor)
- PROK1 (prokineticin 1)
- PROK2 (prokineticin 2)
- PTGER3 (prostaglandin E receptor 3)
- PTGFR (prostaglandin F receptor)
- PTGS2 (prostaglandin-endoperoxide synthase 2)
- RELA (RELA proto-oncogene, NF-kB subunit)
- RIPK1 (receptor interacting serine/threonine kinase 1)
- ROCK1 (Rho associated coiled-coil containing protein kinase 1)
- SFTPA1 (surfactant protein A1)
- SFTPA2 (surfactant protein A2)
- TGFB2 (transforming growth factor beta 2)
- TLR4 (toll like receptor 4)
- TNF (tumor necrosis factor)
- UCN2 (urocortin 2)
